GO term: WD40-repeat domain binding
Species: Sus scrofa
Database: Gene Ontology annotations
Description: Binding to a WD40 repeat domain of a protein. The WD40 repeat is a short structural motif of approximately 40 amino acids, often terminating in a tryptophan-aspartic acid (W-D) dipeptide. Several of these repeats are combined to form a type of protein domain called the WD domain.
Identifier: GO:0071987
Synonyms: beta-transducin repeat domain binding; WD domain binding
Parent terms: is a protein domain specific binding
Aspect: molecular function
Evidence codes: IEA electronic annotation

Genes annotated directly (2):
- USP47 (ubiquitin specific peptidase 47): enables, IEA
- MAP1S (microtubule associated protein 1S): enables, IEA
